demethylase activity
Macaca mulatta, Gene Ontology annotations

Catalysis of the removal of a methyl group from a substrate.

Identifier: GO:0032451
Parent terms: is a catalytic activity
Child terms with annotated genes: sterol 14-demethylase activity (1); DNA demethylase activity (6); oxidative RNA demethylase activity (8); protein demethylase activity (32)
Aspect: molecular function
Evidence codes: IBA biological aspect of ancestor; IEA electronic annotation

Genes annotated directly (3):
- CYP1A2 (cytochrome P450 family 1 subfamily A member 2): enables, IEA
- ALKBH4 (alkB homolog 4, lysine demethylase): enables, IBA; IEA
- MMACHC (metabolism of cobalamin associated C): enables, IBA; IEA

Further genes annotated to more specific terms (42):
RAD23B KDM4D ALKBH1 UTY KDM5B RIOX1 USP30 KDM4A ALKBH3 KDM7A KDM6A RAD23A METTL4 JMJD1C PHF2 KDM3A A0A1D5QI20 KDM2B KDM3B RIOX2 KDM5A METTL3 KDM5D FTO KDM2A
PHF8 KDM5C ALKBH7 A0A5F7ZXV8 KDM6B RSBN1L KDM4C HR KDM8 KDM4B CYP51A1 ALKBH2 KDM1B KDM1A ALKBH5 RSBN1 JMJD6
